HuBMAP ASCT+B Augmented with RNA-seq Coexpression
Organism: Homo sapiens
Source: Harmonizome
Anatomical structure and cell type biomarker annotations from the HuBMAP ASCT+B tables, augmented with RNA-seq coexpression data from ARCHS4

Fallopian tube_CT1_Endothelial cell: CLDN5
Brain_CT2_CA13 188: CCBE1, COL24A1, CTXND1
Brain_CT2_MGE 250: ADGRG6, PROM1
Brain_CT2_EMSN 234: NPFFR2, PAX6, PRLR
Brain_CT2_CA13 169: CERKL, DOCK2, FLI1, ITGA4, WIPF1
Knee_CT2_Prehypertrophic Chondrocyte: C11orf96, FST, INHBA
Spleen_CT1_Monocyte-Derived DC: ADGRE3, CEACAM3, CXCR1, CXCR2, FCGR3B
Brain_CT2_Splat 417: DLK1, ISL1, OTP
Brain_CT2_Amex 159: CALCRL, POSTN
Brain_CT2_LRL 320: SYT10, THSD7B, TINAG
Brain_CT2_MGE 244: CBLN4, NPY, TAC3
Brain_CT2_Misc 116: ATP10A, ERG, FHIP1A, PCSK6
Brain_CT2_Splat 354: LHX1, TCF7L2
Liver_CT1_pericentral hepatocyte: CYP3A4, GLUL
Brain_CT2_CGE 281: EDNRA, HTR3A
Brain_CT2_Splat 380: EBF3, HTR2C, NXPH2, SLC6A5
Fallopian tube_CT1_intercalary cell: CD44, EPCAM, ITGA6
Brain_CT2_LLC 265: PTHLH
Brain_CT2_Midi 434: CTXN3, NPPC
Brain_CT2_CGE 278: CHRNA7, DDR2, WIF1
Brain_CT2_Amex 153: PPP1R1C
Brain_CT2_EMSN 230: ADAMTS3, EYA2, HRH3, RXFP1
Brain_CT2_Astro 52: COL5A3
Placenta_CT1_interstitial extravillous trophoblast: HLA-G, KRT7, MCAM, PLAC8
Brain_CT2_Splat 353: GATA3, HPGD
Brain_CT2_DLIT 146: ADAMTS16, CBLN2, SNTG2
Brain_CT2_Midi 441: MYO3B, PLEKHH2
Brain_CT2_CA4 190: FREM2, HGF
Brain_CT2_MGE 258: PAWR, SST, WNT16
Brain_CT2_DLCT6b 98: CDH24, ERG, IL15
